negative regulation of cell communication
Xenopus laevis, Gene Ontology annotations

Any process that decreases the frequency, rate or extent of cell communication. Cell communication is the process that mediates interactions between a cell and its surroundings. Encompasses interactions such as signaling or attachment between one cell and another cell, between a cell and an extracellular matrix, or between a cell and any other aspect of its environment.

Identifier: GO:0010648
Parent terms: is a regulation of cell communication; is a negative regulation of cellular process
Regulates: negatively regulates cell communication
Child terms with annotated genes: negative regulation of signal transduction (209); negative regulation of hormone secretion (1)
Aspect: biological process
Evidence codes: IEA electronic annotation

Genes annotated directly (2):
- pten.L (phosphatase and tensin homolog L homeolog): acts upstream of or within, IEA
- pten.S (phosphatase and tensin homolog S homeolog): acts upstream of or within, IEA

Further genes annotated to more specific terms (209):
sdhaf2.L, sulf1.S, bambi.L, pou5f3.3.L, tmem53.L, ddit4.L, apc.S, edil3.L, nprl2.S, ldlrad4.L, cblb.S, dusp1.L, ints9.S, hhip.L, pmepa1.L, sufu.L, nkiras1.S, wnt11b.L, sh3bp4.S, sesn2.L, flcn.S, csnk1a1.L, nog.S, irx1.S, dlk2.L,
znrf3.S, dusp1.S, slc35f6.S, dact1.L, trabd2b.L, pid1.L, cptp.L, pou5f3.2.L, irx1.L, aida.L, bambi.S, deptorl.S, nxn.S, gsk3a.S, sox7.L, atad3a.S, foxo1.L, triap1.S, sulf2.S, lzts2.S, dusp3.L, notum.L, sox3.S, axin1.S, sesn3.S,
dkk2.L, insig2.L, nog2.S, axin2l.S, gsk3a.L, cblb.L, syvn1.S, nog2.L, apc.L, rasa4.S, hhip.S, pid1.S, rnf152.S, tbk1l.L, rita1.L, spred2.L, tbc1d7.L, arrb2.S, axin2.S, sox17b.S, sox9.S, tmem127.L, cul3.S, castor2.S, apc2.L,
sdhaf2.S, usp10.L, zgpat.L, akt1s1.S, lmbr1l.L, phactr4.L, trabd2b.S, rasa2.L, wt1.S, hyou1.S, bighead.L, dkk1.S, sesn3.L, aida.S, dusp10.L, arrb1.S, usp8.L, sulf1.L, ptch2.L, ddx3x.S, mdfic.S, chd8.L, tmem53.S, spsb3.L, sulf2.L,
vangl2.S, acod1lb.L, spred3.S, rnf43.L, axin1.L, atad3a.L, tbk1l.S, rnf152.L, rasa3.S, nog4.L, akt1.S, acod1.L, axin2l.L, ptch2.S, pmepa1.S, sox18.S, wfs1.L, sfrp2.S, abhd8.L, c1h12orf43.L, atm.L, nkiras2.L, hspa5.L, rasa4.L, slc35f6.L,
dlk2.S, sarm1.L, sesn1.L, spred1.L, otud4.S, tsc2.L, tcf21.L, dkk3.S, tnfaip1.L, nkd1.L, akt1s1.L, triap1.L, sox17a.L, dusp10.S, apcdd1.S, cer1.S, znrf3.L, dusp22.S, frzb.S, rnf43.S, ctnnbip1.L, tank.S, lgr4.S, lzts2.L, dand5.S,
syvn1.L, sh3bp4.L, vangl2.L, tmem127.S, sike1.L, ctnnbip1.S, samhd1.L, apcdd1.L, sfrp5.L, kics2.L, ovol2.L, apcdd1l.S, nphp3.L, nog.L, dkk1.L, spred3.L, ldlrad4.S, usp10.S, ddit4.S, gpatch3.L, strap.L, nog4.S, castor2.L, phactr4.S, taf3.S,
smurf1.L, dand5.L, dusp22.L, rasa3.L, gsk3b.L, gsk3b.S, zbtb33.S, cul3.L, rasal1.L, tank.L, mak.L, nfkbil1.L, castor1.L, hapstr1.S, wt1.L, nprl3.L, ovol2.S, amer2.S, dusp22a.L, grem1.L, prmt2.L, chd8.S, notum.S, axin2.L, rbpms2.S,
sufu.S, dkk2.S, hyou1.L, spred2.S, wnt11.S, fgf9.S, sarm1.S, nphp4.2.L, frzb.L
